RNA endonuclease activity producing 3'-phosphomonoesters, hydrolytic mechanism
Schizosaccharomyces pombe, Gene Ontology annotations

Catalysis of the hydrolysis of ester linkages within ribonucleic acids by creating internal breaks to yield 3'-phosphomonoesters.

Identifier: GO:0016892
Synonyms: endoribonuclease activity, producing 3'-phosphomonoesters; endoribonuclease activity, producing other than 5'-phosphomonoesters
Parent terms: is a RNA endonuclease activity; is a hydrolase activity, acting on ester bonds
Aspect: molecular function
Evidence codes: NAS non-traceable author statement

Complexes and other annotated entities (1):
- Cleavage and polyadenylation specificity factor complex: enables, NAS PMID:33711009
